regulation of lipid transport
Homo sapiens, Gene Ontology annotations

Any process that modulates the frequency, rate or extent of the directed movement of lipids into, out of or within a cell, or between cells, by means of some agent such as a transporter or pore.

Identifier: GO:0032368
Parent terms: is a regulation of transport; is a regulation of lipid localization
Regulates: regulates lipid transport
Child terms with annotated genes: negative regulation of lipid transport (52); positive regulation of lipid transport (82); regulation of sterol transport (81); regulation of intracellular lipid transport (12); regulation of acylglycerol transport (7); regulation of lipid transport across blood-brain barrier (1); regulation of fatty acid transport (26); regulation of steroid hormone secretion (21); regulation of testosterone secretion (2); regulation of phospholipid transport (16)
Aspect: biological process
Evidence codes: IDA direct assay; IEA electronic annotation; NAS non-traceable author statement; TAS traceable author statement

Genes annotated directly (5):
- ABCA3 (ATP binding cassette subfamily A member 3): involved in, IEA
- DISP3 (dispatched RND transporter family member 3): involved in, NAS PMID:15645143
- PRKN (parkin RBR E3 ubiquitin protein ligase): involved in, TAS PMID:23626584
- SAR1B (secretion associated Ras related GTPase 1B): involved in, IDA PMID:34015269
- SURF4 (surfeit 4): involved in, IDA PMID:34015269

Further genes annotated to more specific terms (147):
ABCA1 ABCA12 ABCA13 ABCA2 ABCA5 ABCA7 ABCA8 ABCB4 ABCG1 ABCG4 ACSL1 ACSL4 ACSL5 ADIPOQ AGT AGTR1 AKT1 AKT2 ANGPTL3 ANGPTL4 ANXA2 APOA1 APOA2 APOA4 APOC1
APOC2 APOC3 APOE ARV1 ATP8A2 AVPR1B BMP6 C1QTNF1 CAV1 CDC50A CES1 CETP CRH CRHR1 CRY1 CRY2 CYP19A1 CYP4A11 CYP4F2 DAB2 DBI DENND5B ECRG4 EDN1 EEPD1
EGF EPRS1 FABP3 FASLG FIS1 GAL GALR1 GDF9 GHRL GPIHBP1 GPS2 GSK3A GSK3B IL1B IRS2 ITGAV ITGB3 KCNK9 LAMTOR1 LDLRAP1 LIPG LPCAT3 LPL LRP1 MAPK3
MIF MIR128-1 MIR130B MIR144 MIR145 MIR148A MIR17 MIR185 MIR19B1 MIR206 MIR26A1 MIR27A MIR27B MIR301B MIR302A MIR30C1 MIR33A MIR33B MIR613 MIR758 MIR9-1 MIR93 MPO MYB NAXE
NFKB1 NFKBIA NKX3-1 NMB NR1H2 NR1H3 NTSR1 NUS1 OSBPL6 OXT P2RX4 PCSK9 PITPNM2 PLA2G10 PLA2G2A PLA2G7 PLA2R1 PLTP PON1 PPARA PPARG PRAP1 PRELID1 PTCH1 REPIN1
RETN RPL36 RXRA SCP2 SHH SIRT1 SPP1 SREBF2 SYK TAC1 THBS1 TMEM97 TNFRSF11A TNFSF11 TREM2 TRIAP1 TSPO TTC39B VAPA XRCC4 YJEFN3 ZDHHC8
